Gene list: PMC5093089-NIHMS753191-supplement-Supplemental Table 5.xlsx-GeneList-TNF Up
Species: Homo sapiens
Database: Enrichr library Rummagene signatures
Study: PMC5093089
Set type: gene sets mined from supplementary tables of open-access papers
Resource: https://rummagene.com/

Labelled up (243):
LY6E, SERPINE1, TENT5A, CMIP, FBLN2, PBX4, APP, SAMD4A, COL4A1, SPRR2D, LYN, RIGI, SERPINB2, RTTN, ST3GAL5, SLC28A3, MTSS1, ATF3, TMEM40, B4GALT1, TNS3, RGS20, ITPKC, IFITM3, OAS3,
ABR, OSMR, LUM, DRAP1, ETV6, TNFRSF10B, NFKB1, EXT1, ELF4, MT2A, UNC5A, CDKN1A, BCL3, FUT8, SH3RF2, TNFSF10, PARP12, PLAU, IFIT3, WNT4, IL11, TPM1, TRIM56, EHF, CAMK2N1,
LAMC2, OAS2, CPEB2, ASAP2, P3H2, DCBLD2, ABTB2, GRB7, SLC16A9, UBASH3B, IFNGR2, SPRR2E, SLC31A2, NUAK2, NFKBIZ, SUSD6, MICAL2, PDPN, CRISPLD2, IKBKE, IL4R, SQOR, SLMAP, JUNB, ADAM8,
JAG1, TLNRD1, MOB3C, TJP2, TGM2, SLC12A4, NUAK1, SPINK6, PLAT, SLC9A2, CSTA, ANKRD22, SMOX, IL36B, ZNFX1, PDP1, HBEGF, ABCC3, RIPOR1, MRTFA, SLC9A8, ITGA2, P4HA2, UPP1, DHRS9,
RHCG, WFDC5, LITAF, ATP2B4, MT1X, ATP1B1, TINAGL1, PLA2G4C, LRRC8C, COL17A1, DRAM1, SPPL2A, LIF, DENND3, ITPRIP, BCAR3, STAT1, EPHA2, OVOL1, DCUN1D3, IFITM1, IRF6, ELF3, PLEKHF1, CST6,
GNA15, SH3PXD2A, CD83, CCDC24, PLEK2, CFLAR, SNCAIP, LAMB3, SPOCK1, IL38, SPRR2F, SLC5A1, FOSL1, COL27A1, AAK1, CLCA4, NEDD9, ZNF365, MAFB, NT5C2, IL36G, IFNAR1, CEMIP2, SP100, GNG4,
PTGES, COL5A1, MYO1G, FGD6, INPP4B, RAP1GAP, GPRC5B, IFNGR1, OLFM1, LYPD5, PARP14, ALDH2, CDK14, EDN1, PRDM1, ATXN1, STARD5, TNFAIP8, ITGB6, CHST15, STOML1, SDC4, WNT7A, SERTAD2, CDC42EP4,
SMAD3, TSPAN9, TARS3, DUSP16, LIMA1, TNIP1, SPAG9, IL7R, MMP28, BASP1, SPRR2B, COL4A2, TFPI, TNFRSF10A, IL1R2, MAMDC2, NCEH1, ITGB8, TSC22D1, PPP1R14C, CDH3, GADD45A, BDKRB1, EFNB2, CLCF1,
FXYD5, ARHGEF3, XDH, TNC, PDZD2, KLK6, HIVEP1, CDK6, IL1RN, BTG3, SEMA3C, STX11, ZC3H12A, RAB32, SPRR2A, FAM107B, CD70, GSDME, MFHAS1, DUSP6, ITGB1, SLCO3A1, RARRES1, BTG2, TNFRSF10C,
TNFRSF10D, MAP4K4, ISG15, CYP24A1, KYNU, RND3, SPRR4, SDCBP2, ALDH1A3, EFHD2, RFX2, EHD4, FLRT2, SPRR2G, SVIL, MXD1, RIMKLB, NAV3
